# Erythema Multiforme

Organism: Homo sapiens
Source: Harmonizome dataset CTD Gene-Disease Associations
Set type: disease
Association: gene-disease associations by manual literature curation
Measurement: association by literature curation

A skin disease that is a type of allergic reaction located_in skin, which occurs in response to medications, infections, or illness. (Human Disease Ontology, DOID_0050185)

Genes (21):
MASP2 CYP3A4 TNF CXCL8 CAT IL4 BCL2 IL1B ABCB1 COL1A2 ABCC2 TGFB1 STAT3 ABCC3 HMGB1 CASP9 NFKB1 CCL2 IL10 MAPK1 IL6

Link: http://ctdbase.org/detail.go?type=disease&acc=MESH:D004892
